Organism: Homo sapiens
Source: ChEA3 tissue library, adipose
Content: genes co-expressed with the factor in samples of this tissue

Co-expressed genes (300):
HDAC5 YPEL3 FBXL14 PCBP2P1 SEPTIN7P6 CYP4F2 IRX5 R3HDM2P2 PRX UBE2L4 HLA-K RBBP4P2 RP11-275F13.3 H1-10 AC097523.3 RPS4XP16 MYCN PTMAP2 KRT8P46 IQSEC2 CENPB MTA1 INPP5A TIAM2 RP11-1036E20.7
NKX2-2 LZTS2 KRT8P33 KRT18P4 PTENP1 VPS51 HNRNPA1L3 ACE RP1-4G17.5 NCOR1P1 MAP1LC3A AC018735.1 ZNF205 OAZ2 SMAD6 EPN3 PTMAP5 TMEM238 TAC4 BCL7C SLC12A5 TRIM3 CLIC4P1 CTBP1 PFN1P10
ZNF574 RP11-603K19.1 LARP4P CYP2F2P RBM8B NCK2 DUSP8P1 DTNB TUBAP2 E4F1 PPP1R2P6 RPLP0P6 PTMAP8 GPX1P1 RP11-603B24.2 CYP4F23P EXOC3L4 WDR81 HLA-G NR1H2 CRIP3 IRX4 LRP4 ORAI1 RAP1BP1
PTPN2P2 RP11-641A6.5 FRMPD3 MYL6P5 IRX2-DT RP11-730G20.2 HSPA1L ACTG1P9 HSP90AA5P ACTBP11 EIF4BP6 PFN1P11 ZBTB45 EIF4HP1 KRT8P24 DUSP8P2 ACTG1P11 ACTG1P2 RPL7P11 ACTBP2 FKBP1C DNAJA1P3 PSMC1P3 ACTG1P21 DAZAP2P1
DNAJA1P5 RNF126 SUMO4 RP11-447H19.1 KLF2P3 PABPC3 RP11-416L21.2 PTP4A1P2 MAP3K10 HNRNPLP2 DPH3P1 PKP4P1 GRK6P1 CFL1P4 AC139143.2 RP11-615I2.3 ST13P18 SAR1AP1 CTNNA1P1 CNN2P10 RP3-437C15.1 TLNRD1 EHMT2 HNRNPH1P3 HLA-DRB8
KLF7P1 AC005795.1 SHC1P1 RP11-30P6.1 HSP90AB6P FCF1P6 HMGB1P12 POTEJ CDV3P1 RP11-137N23.1 RP11-956A19.1 AC078899.1 RP11-334L9.1 GNAI2P1 RP1-28C20.1 ACTBL2 HNRNPKP3 RP11-804H8.5 CTC-512J14.7 UBBP1 KRT8P45 CTD-2313D3.1 RP11-177C12.4 RPL7AP66 AL138479.3
ACTR3P3 RP11-1084J3.1 RP5-836E8.1 CALM2P3 H3-5 RAP1AP B3GNT2P1 PPP1R2P5 SEC14L4 CTD-2350C19.5 RP11-64K7.1 HSP90B2P TBPL2 EEF1A1P29 RP6-218J18.2 HNRNPA1P64 RP11-618N24.1 RP11-355K23B.1 RP11-481K9.4 SERPINH1P1 ZNRF1 EIF1P4 VTA1P2 PHF2P2 RP11-367J7.4
NUCKS1P1 AC091654.7 SDC4P RP11-574M7.2 NKX2-1 HNRNPA1P56 UBBP4 RP5-972B16.2 EEF1A1P27 AC017081.2 RP11-1012A1.7 TUBB8P6 RP11-129H15.4 HNRNPA3P15 HMGN2P40 RPSAP53 RP11-173G21.1 CDC42P5 RP11-39C10.1 AC007318.5 RNF126P1 TUBB4BP2 RP11-301G21.1 RP11-616L12.4 ARL2BPP2
WDR82P2 PDIA3P1 MSNP1 RP11-641C17.1 RP11-795H16.2 BZW1P1 PRPF38AP1 MAPRE1P1 HSPD1P7 SEC14L3 CTB-1I21.2 BIN2P2 RPL10P1 RP11-166J22.1 PTBP1P RP11-385M4.2 EIF4A1P10 STUB1 ENTR1P2 HNRNPA1P46 CBX3P5 ZSWIM8 RP11-296A18.5 SLC25A5P1 EIF1P7
BRWD1P1 RP11-482L11.1 CTD-2501O3.2 RP11-384B12.2 BTBD10P1 SEPTIN7P8 RP11-512F24.1 RP11-815J4.5 UBE2D3P1 TUBB1P1 EIF4A1P6 CLIC1P1 YWHAEP5 RPL21P6 PSMC1P8 GSTA7P CFAP410 RP11-759L5.2 YWHAQP7 BRAFP1 ACTN4P1 RP11-963H1.1 RBM42 RP11-28P17.3 POTEKP
CCT5P2 RP11-288C17.1 HNRNPA1P43 RP11-161H23.10 RPS3AP22 RP11-490K7.1 AC113404.1 RP11-241J12.3 RPL7P14 RYKP1 RP11-775J23.2 RPS23P7 RP11-305L7.5 HNRNPKP1 RP11-85G20.2 LGI3 RP4-580O19.2 RP3-486I3.4 RP11-1217F2.1 ARL6IP1P1 CAP1P2 NPM1P46 AC016739.2 ATP2B3 RP11-452K20.1
RP11-7D5.2 EIF5P1 RP11-77I22.4 RP11-325P15.2 BTF3L4P3 FBXL19 RP11-392C20.1 C1GALT1P1 ACTG1P17 RPL5P29 IPO8P1 RPSAP31 PEBP1P2 RP4-775C13.1 SCDP1 CTC-448F2.3 RP1-241P17.4 RPL18P13 SFTA3 KRT18P43 RP11-267N12.2 RPL5P8 AC125238.2 RP4-803A2.1 VTI1BP3

Transcription factor: IRX1 (iroquois homeobox 1)
